# Rps12

Organism: Mus musculus
Source: miEAA, NPInter mature

microRNAs (6):
- mmu-miR-320-3p
- mmu-miR-345-3p
- mmu-miR-383-5p
- mmu-miR-804
- mmu-miR-871-5p
- mmu-miR-18a-3p
